GO term: FtsQBL complex
Species: Escherichia coli K-12
Database: Gene Ontology annotations
Description: A protein complex required for prokaryotic cell division (FtsZ-dependent cytokinesis). Part of the divisome. Assembled independently of the other divisome components in the cytoplasm prior to transport to the cell septum. In E. coli consists of FtsB, FtsL and FtsQ.
Identifier: GO:1990587
Synonyms: FtsB-FtsL-FtsQ complex
Parent terms: is a divisome complex
Child terms with annotated genes: FtsBL complex (2)
Aspect: cellular component
Evidence codes: IBA biological aspect of ancestor; IPI physical interaction

Genes annotated directly (3):
- ftsB (cell division protein FtsB): part of, IPI PMID:17693520
- ftsL (cell division protein FtsL): part of, IPI PMID:17693520
- ftsQ (cell division protein FtsQ): part of, IPI PMID:17693520; IBA
